Organism: Caenorhabditis elegans
Source: Gene Ontology annotations
Aspect: biological process
Evidence codes: IBA biological aspect of ancestor; IEA electronic annotation

Genes annotated directly (2):
- cox-10 (Protoheme IX farnesyltransferase, mitochondrial): involved in, IBA; IEA
- cox-15 (EOG090X04TT): involved in, IEA; IBA

GO term: heme A biosynthetic process
The chemical reactions and pathways resulting in the formation of heme A, a derivative of heme found in cytochrome aa3.
Identifier: GO:0006784
Synonyms: haem A biosynthesis; haem A biosynthetic process; heme A anabolism; heme A biosynthesis; heme A formation; heme A synthesis
Parent terms: is a heme biosynthetic process
